keratinization
Bos taurus, Gene Ontology annotations

The process in which the cytoplasm of the outermost cells of the vertebrate epidermis is replaced by keratin. Keratinization occurs in the stratum corneum, feathers, hair, claws, nails, hooves, and horns.

Identifier: GO:0031424
Parent terms: is a multicellular organismal process; part of keratinocyte differentiation
Child terms with annotated genes: cornification (5)
Aspect: biological process
Evidence codes: IBA biological aspect of ancestor; IEA electronic annotation

Genes annotated directly (3):
- KRT2 (keratin 2): involved in, IBA; IEA
- LOC618359 (keratin-associated protein 6-1): involved in, IEA
- A0AAA9THS2: involved in, IEA

Genes annotated directly: involved in, IBA (20):
KRT1, KRT3, KRT5, KRT7, KRT71, KRT72, KRT73, KRT74, KRT75, KRT77, KRT78, KRT79, KRT80, KRT81, KRT83, KRT84, KRT86, LOC100336907, LOC507184, LOC787600

Further genes annotated to more specific terms (3):
TGM1, CERS3, KRT10
